Structure: embryonic imaginal tissue
Species: Drosophila melanogaster
Database: Alliance of Genome Resources curated wild-type expression
Description: Embryonic structure that will develop into a larval imaginal tissue, which will later form an adult structure (Cohen, 1993).
Identifier: FBbt:00001648
Synonyms: embryonic imaginal precursor
Parent terms: is a developing embryonic structure; is a imaginal tissue
Child terms with annotated genes: embryonic primordium of adult salivary gland (17); imaginal disc primordium (29); embryonic primordium of adult hindgut precursor (4); embryonic primordium of adult muscle precursor (9); embryonic primordium of adult eye (22)

Genes expressed here (1):
- lola (longitudinals lacking): (embryonic stage 16, RNA in situ) PMID:8050351; (embryonic stage 17, RNA in situ) PMID:8050351; 3 more

Further genes annotated to more specific terms (74):
- drl (derailed)
- CG8788 (uncharacterized protein)
- Antp (Antennapedia)
- ey (eyeless)
- Pgant2 (Polypeptide N-Acetylgalactosaminyltransferase 2)
- Doc1 (Dorsocross1)
- Pvr (PDGF- and VEGF-receptor related)
- sna (snail)
- klar (klarsicht)
- CG2157 (uncharacterized protein)
- Him (Holes in muscle)
- htl (heartless)
- sens (senseless)
- B-H1 (BarH1)
- fkh (fork head)
- CG8353 (uncharacterized protein)
- Doc2 (Dorsocross2)
- toe (twin of eyg)
- Sp1 (Sp1)
- crb (crumbs)
- Jupiter (jupiter)
- Dll (Distal-less)
- Wnt5 (Wnt oncogene analog 5)
- pnt (pointed)
- E(spl)m7-HLH (Enhancer of split m7, helix-loop-helix)
- heca (headcase)
- E(spl)mdelta-HLH (Enhancer of split mdelta, helix-loop-helix)
- Tg (Transglutaminase)
- salm (spalt major)
- betaTub60D (beta-Tubulin at 60D)
- Toll-7 (Toll-7)
- blow (blown fuse)
- Wnt2 (Wnt oncogene analog 2)
- eyg (eyegone)
- Kr (Kruppel)
- dpp (decapentaplegic)
- Osi2 (Osiris 2)
- pdm2 (POU domain protein 2)
- sala (spalt-adjacent)
- Tsp74F (Tetraspanin 74F)
- cn (cinnabar)
- shg (shotgun)
- btd (buttonhead)
- CG43394 (uncharacterized protein)
- Tm1 (Tropomyosin 1)
- Pvf1 (PDGF- and VEGF-related factor 1)
- Ser (Serrate)
- p38a (p38a MAP kinase)
- hry (hairy)
- esg (escargot)
- Qsox1 (Quiescin sulfhydryl oxidase 1)
- Doc3 (Dorsocross3)
- ss (spineless)
- caup (caupolican)
- E(spl)mgamma-HLH (Enhancer of split mgamma, helix-loop-helix)
- oc (ocelliless)
- disco (disconnected)
- zld (zelda)
- sage (salivary gland-expressed bHLH)
- sd (scalloped)
- RNaseZ (Ribonuclease Z)
- tgo (tango)
- Fas3 (Fasciclin 3)
- toy (twin of eyeless)
- mir-10 (mir-10 stem loop)
- knrl (knirps-like)
- wb (wing blister)
- NetB (Netrin-B)
- ewg (erect wing)
- twi (twist)
- mys (myospheroid)
- Rx (Retinal Homeobox)
- mir-8 (mir-8 stem loop)
- hkb (huckebein)
